Organism: Mus musculus
Source: Mouse Genome Informatics, Mammalian Phenotype annotations of single-gene genotypes

Genes whose perturbation gives this phenotype (1):
- Mmp2 (matrix metallopeptidase 2): Mmp2<tm1Ito>/Mmp2<tm1Ito> PMID:17400654

Phenotype: sagittal suture sclerosis
an increased density in the sagittal suture following obliteration
Identifier: MP:0030362
Synonyms: sclerotic interparietal sutures; sclerotic longitudinal sutures; sclerotic parietal sutures; sclerotic sagittal sutures
Parent terms: is a abnormal sagittal suture morphology; is a cranial suture sclerosis
